transmembrane receptor protein tyrosine kinase adaptor activity (GO:0005068)
Rattus norvegicus, miEAA, GO Annotations indirect mature

microRNAs (5):
rno-miR-139-5p, rno-miR-19b-3p, rno-miR-22-5p, rno-miR-29a-3p, rno-miR-30a-5p
